Gene list: GOBP_POTASSIUM_ION_HOMEOSTASIS
Species: Homo sapiens
Database: MSigDB 2026.2.Hs, GO biological process
Description: potassium ion homeostasis
Exact source: GO:0055075

Members (31):
FXYD3, SLC12A6, CYP11B2, ATP4A, KCTD7, WNK1, ATP1A3, ATP1A1, FXYD4, FXYD7, FXYD5, ATP1A2, ATP1A4, ATP1B2, SLC12A4, SLC12A2, FXYD6, YWHAE, FXYD1, ATP4B, KCNQ1, KCNH2, ATP1B1, KCNA5, KCNJ13,
KLHL3, ATP1B3, PRKACA, KCNMA1, ATP12A, KCNJ2
